# frizzled binding

Organism: Homo sapiens
Source: Gene Ontology annotations
Aspect: molecular function
Evidence codes: IBA biological aspect of ancestor; IC inferred by curator; IEA electronic annotation; IPI physical interaction; ISS sequence or structural similarity; NAS non-traceable author statement; TAS traceable author statement

Binding to a frizzled (fz) receptor.

Genes annotated directly (22):
- APP (amyloid beta precursor protein): enables, IPI with FZD5, FZD4 PMID:18234671
- BAMBI (BMP and activin membrane bound inhibitor): enables, IPI with FZD5 PMID:18838381; IBA
- CCDC88C (coiled-coil and HOOK domain protein 88C): enables, IPI with FZD7 PMID:26126266
- DVL1 (dishevelled segment polarity protein 1): enables, IPI with FZD7 PMID:19388021; IPI with FZD2 PMID:19388021; IPI with FZD3 PMID:19388021; IPI with FZD4 PMID:19388021; 4 more
- DVL2 (dishevelled segment polarity protein 2): enables, IPI with FZD7 PMID:19388021; IPI with FZD2 PMID:19388021; IPI with FZD3 PMID:19388021; IPI with FZD4 PMID:19388021; 4 more
- DVL3 (dishevelled segment polarity protein 3): enables, IPI with FZD7 PMID:19388021; IPI with FZD2 PMID:19388021; IPI with FZD3 PMID:19388021; IPI with FZD4 PMID:19388021; 4 more
- FZD1 (frizzled class receptor 1): enables, IPI with MYOC PMID:19188438
- FZD7 (frizzled class receptor 7): enables, IPI with MYOC PMID:19188438
- LRP6 (LDL receptor related protein 6): enables, IPI with UniProtKB:Q61091 PMID:11029007
- MYOC (myocilin): enables, IPI with FZD7 PMID:19188438; IPI with FZD10 PMID:19188438; IPI with FZD1 PMID:19188438
- NDP (norrin cystine knot growth factor NDP): enables, IPI with FZD4 PMID:17955262; IBA; IEA
- RNF43 (ring finger protein 43): enables, IPI with FZD5 PMID:22895187; IBA; IEA
- RYK (receptor like tyrosine kinase): enables, NAS PMID:20004982; ISS
- SDCBP (syndecan binding protein): enables, IPI with FZD7 PMID:18256285; IPI with FZD8 PMID:18256285; IPI with FZD3 PMID:18256285
- SFRP1 (secreted frizzled related protein 1): enables, IPI with FZD6 PMID:10347172; IPI with FZD6 PMID:1927703; IPI with FZD3 PMID:19277043; IPI with FZD4 PMID:19277043; 1 more
- WNT1 (Wnt family member 1): enables, IC PMID:19756656; NAS (has input FZD1; part of canonical Wnt signaling pathway) PMID:23461676; IBA
- WNT11 (Wnt family member 11): enables, NAS (part of Wnt signaling pathway, calcium modulating pathway; part of Wnt signaling pathway, planar cell polarity pathway) PMID:24431302; IBA
- WNT2 (Wnt family member 2): enables, IPI with FZD1 PMID:10557084; IPI with FZD9 PMID:19038973; IPI with FZD3 PMID:19038973; IBA
- WNT3 (Wnt family member 3): enables, IPI with FZD1 PMID:10557084; IPI with FZD7 PMID:18313787; IBA
- WNT5A (Wnt family member 5A): enables, IPI with FZD5 PMID:18174455; TAS (has input FZD4) PMID:25424568; IBA; IEA
- WNT8A (Wnt family member 8A): enables, NAS PMID:11408932; IBA
- ZNRF3 (zinc and ring finger 3): enables, IPI with FZD6 PMID:22575959; IPI with FZD5 PMID:22575959; IPI with FZD8 PMID:22575959; IPI with FZD4 PMID:22575959; 2 more

Genes annotated directly: enables, IBA (10):
- WNT16 (Wnt family member 16)
- WNT10A (Wnt family member 10A)
- WNT9B (Wnt family member 9B)
- WNT6 (Wnt family member 6)
- WNT7B (Wnt family member 7B)
- WNT10B (Wnt family member 10B)
- WNT2B (Wnt family member 2B)
- WNT9A (Wnt family member 9A)
- WNT8B (Wnt family member 8B)
- WNT5B (Wnt family member 5B)

Genes annotated directly: enables, IBA; IEA (5):
- DVL1P1 (dishevelled segment polarity protein 1 pseudogene 1)
- RSPO3 (R-spondin 3)
- WNT3A (Wnt family member 3A)
- WNT4 (Wnt family member 4)
- WNT7A (Wnt family member 7A)

Genes annotated directly: enables, IEA (4):
CTHRC1, GOPC, MAGI3, TMED2

Complexes and other annotated entities (1):
- Amyloid-beta protein 42 oligomeric complex: enables, IPI with FZD5, FZD4 PMID:18234671

Identifier: GO:0005109
Synonyms: fz binding
Parent terms: is a G protein-coupled receptor binding
